Norovirus Hu/GII.4/HS191/2004/USA full_polyprotein 1..1699
Homo sapiens, Enrichr library Virus-Host PPI P-HIPSTer 2020

Set type: human proteins that interact, or are predicted to interact, with a virus or viral protein
Resource: http://phipster.org/

Genes (52):
- LILRB1 (leukocyte immunoglobulin like receptor B1)
- F2 (coagulation factor II, thrombin)
- VCAM1 (vascular cell adhesion molecule 1)
- TRIB3 (tribbles pseudokinase 3)
- TAP2 (transporter 2, ATP binding cassette subfamily B member)
- CBX5 (chromobox 5)
- FN1 (fibronectin 1)
- CFTR (CF transmembrane conductance regulator)
- ESR1 (estrogen receptor 1)
- SQSTM1 (sequestosome 1)
- YWHAB (tyrosine 3-monooxygenase/tryptophan 5-monooxygenase activation protein beta)
- TERF2 (telomeric repeat binding factor 2)
- BAG3 (BAG cochaperone 3)
- ABL1 (ABL proto-oncogene 1, non-receptor tyrosine kinase)
- CSNK2A1 (casein kinase 2 alpha 1)
- YWHAQ (tyrosine 3-monooxygenase/tryptophan 5-monooxygenase activation protein theta)
- YWHAZ (tyrosine 3-monooxygenase/tryptophan 5-monooxygenase activation protein zeta)
- NPM1 (nucleophosmin 1)
- PLEC (plectin)
- YWHAH (tyrosine 3-monooxygenase/tryptophan 5-monooxygenase activation protein eta)
- SFN (stratifin)
- TP53 (tumor protein p53)
- CDK2 (cyclin dependent kinase 2)
- EP300 (EP300 lysine acetyltransferase)
- CUL1 (cullin 1)
- SRPK2 (SRSF protein kinase 2)
- CD8A (CD8 subunit alpha)
- VCP (valosin containing protein)
- TERF1 (telomeric repeat binding factor 1)
- APP (amyloid beta precursor protein)
- GRB2 (growth factor receptor bound protein 2)
- YWHAG (tyrosine 3-monooxygenase/tryptophan 5-monooxygenase activation protein gamma)
- YWHAE (tyrosine 3-monooxygenase/tryptophan 5-monooxygenase activation protein epsilon)
- CUL3 (cullin 3)
- STAT1 (signal transducer and activator of transcription 1)
- HSP90AB1 (heat shock protein 90 alpha family class B member 1)
- BRCA1 (BRCA1 DNA repair associated)
- EZR (ezrin)
- EVL (Enah/Vasp-like)
- CTNNB1 (catenin beta 1)
- CALR (calreticulin)
- STAT3 (signal transducer and activator of transcription 3)
- TK1 (thymidine kinase 1)
- FASLG (Fas ligand)
- ATM (ATM serine/threonine kinase)
- HSP90AA1 (heat shock protein 90 alpha family class A member 1)
- DIAPH1 (diaphanous related formin 1)
- VARS1 (valyl-tRNA synthetase 1)
- PFAS (phosphoribosylformylglycinamidine synthase)
- SRC (SRC proto-oncogene, non-receptor tyrosine kinase)
- TRAF2 (TNF receptor associated factor 2)
- GSK3B (glycogen synthase kinase 3 beta)
